Organism: Homo sapiens
Source: Enrichr library GO Biological Process 2026
Set type: genes annotated to a Gene Ontology biological process
Resource: http://www.geneontology.org/

Genes (33):
- ADCY1 (adenylate cyclase 1)
- ADCY2 (adenylate cyclase 2)
- ADCY3 (adenylate cyclase 3)
- ADCY4 (adenylate cyclase 4)
- ADCY5 (adenylate cyclase 5)
- ADCY6 (adenylate cyclase 6)
- ADCY7 (adenylate cyclase 7)
- ADCY8 (adenylate cyclase 8)
- ADCY9 (adenylate cyclase 9)
- AQP1 (aquaporin 1 (Colton blood group))
- AQP2 (aquaporin 2)
- AQP3 (aquaporin 3 (Gill blood group))
- AQP4 (aquaporin 4)
- BPIFA1 (BPI fold containing family A member 1)
- CFTR (CF transmembrane conductance regulator)
- CYP11B2 (cytochrome P450 family 11 subfamily B member 2)
- CYP4A11 (cytochrome P450 family 4 subfamily A member 11)
- CYP4F12 (cytochrome P450 family 4 subfamily F member 12)
- CYP4F2 (cytochrome P450 family 4 subfamily F member 2)
- GNAS (GNAS complex locus)
- MYO5B (myosin VB)
- PRKACA (protein kinase cAMP-activated catalytic subunit alpha)
- PRKACB (protein kinase cAMP-activated catalytic subunit beta)
- PRKACG (protein kinase cAMP-activated catalytic subunit gamma)
- PRKAR1A (protein kinase cAMP-dependent type I regulatory subunit alpha)
- PRKAR1B (protein kinase cAMP-dependent type I regulatory subunit beta)
- PRKAR2A (protein kinase cAMP-dependent type II regulatory subunit alpha)
- PRKAR2B (protein kinase cAMP-dependent type II regulatory subunit beta)
- SCNN1A (sodium channel epithelial 1 subunit alpha)
- SCNN1B (sodium channel epithelial 1 subunit beta)
- SCNN1G (sodium channel epithelial 1 subunit gamma)
- TRPV4 (transient receptor potential cation channel subfamily V member 4)
- WFS1 (wolframin ER transmembrane glycoprotein)

Set: Multicellular Organismal-Level Water Homeostasis (GO:0050891)
